# mitochondrion DNA recombination

Organism: Candida parapsilosis CDC317
Source: Gene Ontology annotations
Aspect: biological process
Evidence codes: IDA direct assay

Any DNA recombination that takes place in mitochondrion.

Genes annotated directly (1):
- MGM101 (Mgm101p): acts upstream of or within, IDA PMID:26743001

Identifier: GO:1905951
Synonyms: DNA recombination in mitochondria
Parent terms: is a DNA recombination; is a mitochondrial DNA metabolic process
